Organism: Danio rerio
Source: Gene Ontology annotations
Aspect: biological process
Evidence codes: IBA biological aspect of ancestor

Genes annotated directly (1):
- hgfa: involved in, IBA

GO term: hepatocyte growth factor receptor signaling pathway
The series of molecular signals initiated by a ligand binding to a hepatocyte growth factor receptor, and ending with the regulation of a downstream cellular process, e.g. transcription.
Identifier: GO:0048012
Synonyms: HGF receptor signaling pathway; HGF receptor signalling pathway
Parent terms: is a cell surface receptor protein tyrosine kinase signaling pathway
